# L-serine-phosphatidylcholine phosphatidyltransferase activity

Organism: Rattus norvegicus
Source: Gene Ontology annotations
Aspect: molecular function
Evidence codes: IEA electronic annotation; ISO sequence orthology; ISS sequence or structural similarity

Catalysis of the reaction: a 1,2-diacyl-sn-glycero-3-phosphocholine + L-serine = 1,2-diacyl-sn-glycero-3-phospho-L-serine + choline.

Genes annotated directly (1):
- Ptdss1 (phosphatidylserine synthase 1): enables, ISS; IEA; ISO

Identifier: GO:0106258
Parent terms: is a phosphotransferase activity, for other substituted phosphate groups
